# NAD+ binding

Organism: Dictyostelium discoideum
Source: Gene Ontology annotations
Aspect: molecular function
Evidence codes: IEA electronic annotation

Binding to the oxidized form, NAD, of nicotinamide adenine dinucleotide, a coenzyme involved in many redox and biosynthetic reactions.

Genes annotated directly: enables, IEA (6):
sir2E, sir2D, sir2C, sir2A, sir2B, DDB_G0280465

Identifier: GO:0070403
Synonyms: NAD (oxidized) binding; oxidized NAD binding; oxidized nicotinamide adenine dinucleotide binding
Parent terms: is a anion binding; is a NAD binding
